Organism: Gallus gallus
Source: Gene Ontology annotations
Aspect: molecular function
Evidence codes: IBA biological aspect of ancestor; IEA electronic annotation; IMP mutant phenotype; ISS sequence or structural similarity

Genes annotated directly (7):
- ATP5F1AZ (ATP synthase F1 subunit alpha Z chromosome): enables, IBA
- MSH2 (mutS homolog 2): contributes to, IEA
- MSH6 (mutS homolog 6): contributes to, IEA
- MYH11 (myosin, heavy chain 11, smooth muscle): enables, IMP PMID:9147986; IMP PMID:9741621; IEA
- MYL6 (myosin, light chain 6, alkali, smooth muscle and non-muscle): enables, IMP PMID:9741621
- MYO6 (myosin VI): enables, ISS
- PGK2 (phosphoglycerate kinase 2): enables, IBA

Genes annotated directly: enables, IEA (16):
ABCC8, ABCG1, APAF1, CHORDC1, COQ8A, ERN1, GCLC, LONP1, MIEF1, MYH10, MYH9, MYO3A, MYO9B, NME3, PRKAG2, TAP1

GO term: ADP binding
Binding to ADP, adenosine 5'-diphosphate.
Identifier: GO:0043531
Synonyms: adenosine 5'-diphosphate binding; adenosine diphosphate binding
Parent terms: is a adenyl ribonucleotide binding; is a anion binding
